# Complement Factor I (C3 inactivator) deficiency

Organism: Homo sapiens
Source: DisGeNET, all sources
Class: Disease or Syndrome

Score 0.3 or more (1):
CFI

Score 0.1 to 0.3 (3):
- FGA (fibrinogen alpha chain)
- FGB (fibrinogen beta chain)
- FGG (fibrinogen gamma chain)

Score below 0.1, mostly text-mined (2):
CFH, CD46

UMLS: C3463916
